# Venous Thromboembolism

Organism: Homo sapiens
Source: Rat Genome Database disease ontology annotations
Evidence codes: EXP inferred from experiment; IAGP association of genotype and phenotype; IDA direct assay; IEP expression pattern

Obstruction of a vein or VEINS (embolism) by a blood clot (THROMBUS) in the blood stream.

Genes annotated directly (28):
- LPA (lipoprotein(a)): IEP PMID:14656611
- SERPINE1 (serpin family E member 1): susceptibility, IAGP PMID:17549286
- VWF (von Willebrand factor): IEP PMID:22295953
- MT-CO3 (mitochondrially encoded cytochrome c oxidase III): IAGP from ClinVar PMID:25741868
- PLAT (plasminogen activator, tissue type): EXP from CTD PMID:16167916
- ABO (ABO, alpha 1-3-N-acetylgalactosaminyltransferase and alpha 1-3-galactosyltransferase): susceptibility, IAGP PMID:15735796
- KNG1 (kininogen 1): IAGP PMID:25472531
- SERPIND1 (serpin family D member 1): EXP from CTD PMID:1831893
- LTC4S (leukotriene C4 synthase): IAGP PMID:20456754
- GP6 (glycoprotein VI platelet): IAGP PMID:19278955; IAGP PMID:22821001
- PROS1 (protein S): IAGP PMID:11434940; IAGP from ClinVar PMID:25741868; IAGP PMID:26466767
- F5 (coagulation factor V): EXP from CTD PMID:7500743; IAGP PMID:25665832 | disease progression, IAGP PMID:26245493
- TFPI (tissue factor pathway inhibitor): IDA PMID:14691572
- SERPINC1 (serpin family C member 1): EXP from CTD PMID:453287
- ACE (angiotensin I converting enzyme): susceptibility, IAGP PMID:10937809
- HABP2 (hyaluronan binding protein 2): IAGP from ClinVar PMID:25741868 | disease progression, IAGP PMID:22421107
- FGA (fibrinogen alpha chain): EXP from CTD PMID:16362348
- TNF (tumor necrosis factor): EXP from CTD PMID:22473048
- PROC (protein C, inactivator of coagulation factors Va and VIIIa): EXP from CTD PMID:21445774; IAGP PMID:11434940; IAGP PMID:24162787; 1 more
- MT-ND4 (mitochondrially encoded NADH dehydrogenase 4): IAGP from ClinVar; IAGP from ClinVar PMID:25741868
- CD46 (CD46 molecule): severity, IEP PMID:25684211
- MTHFR (methylenetetrahydrofolate reductase): IAGP PMID:25207100
- SELP (selectin P): IEP PMID:21412059
- MT-RNR1 (mitochondrially encoded 12S RNA): IAGP from ClinVar PMID:25741868
- FTO (FTO alpha-ketoglutarate dependent dioxygenase): IAGP PMID:28528403 | sexual dimorphism, IAGP PMID:29325734
- F2 (coagulation factor II, thrombin): EXP from CTD PMID:12411922; IAGP PMID:25665832; IEP PMID:21464402
- B3GAT2 (beta-1,3-glucuronyltransferase 2): IAGP PMID:28011674
- ZFPM2 (zinc finger protein, FOG family member 2): susceptibility, IAGP PMID:28373160

Shown not to apply (3):
- GP6 : no association, IAGP PMID:23150947
- LPA : no association, IEP PMID:16643992
- MTHFR : no association, IAGP PMID:25207100

Further genes annotated to more specific terms (1):
F7

Identifier: DOID:9003505
Synonyms: VTE
Parent terms: is a Thromboembolism
Child terms with annotated genes: Portal Vein Obstruction (1)
